Transcription factor: hsf-1 (Heat shock transcription factor hsf-1)
Species: Caenorhabditis elegans
Database: TFLink, small- and large-scale evidence

Targets (913):
abhd-5.2, npp-12, daf-7, rps-28, iscu-1, uri-1, cnk-1, fust-1, vig-1, ctf-4, rmd-2, klc-1, sec-16A.2, pafo-1, mrpl-12, lpd-2, riok-1, dip-2, mrpl-49, cpar-1, dpy-11, rpl-24, slc-25A32, rpsa-1, rad-54.L2,
rpl-35A, rpn-9, gst-1, ptp-3, clic-1, ift-43, rpl-5, drh-1, lin-38, col-52, snr-2, vha-13, unc-85, rpl-41.2, aly-2, rpl-36A, ddx-17, clu-1, egg-5, daf-2, hcp-3, mrpl-45, cct-4, phip-1, alh-8,
trm-1, fkb-7, nifk-1, mex-5, dhs-9, aco-1, tasp-1, nsf-1, ndk-1, mtcu-2, srw-77, phb-1, mig-5, pyr-1, hrpf-2, ints-5, ari-1.1, mbf-1, marc-2, srh-89, ooc-3, egl-27, pas-4, txdc-9, twk-14,
casy-1, srr-10, asp-1, mai-1, ubc-25, ckb-4, pqn-72, emb-1, gyg-1, rec-8, eif-3.I, pas-6, fars-2, sym-4, col-144, drr-2, vps-35, fat-6, cdd-1, daf-15, nath-10, tent-5, snr-1, ints-3, mpz-5,
dvc-1, set-9, rbg-1, fbxa-90, fkb-1, mafr-1, rpn-5, egg-4, gln-5, abcf-3, mtm-3, htz-1, cyc-2.1, nipi-3, crh-1, dnj-10, cpg-2, rpl-18, arf-1, tbb-1, lin-14, glr-6, thoc-7, par-2, rpl-8,
cept-2, fbxb-117, akap-17A, rps-3, misc-1, serp-1.1, lpd-7, mbk-2, timm-23, hip-1, rpl-23A.2, afmd-2, gad-1, syx-3, zipt-13, usp-3, unc-32, coh-4, lbp-9, mrpl-47, ipla-6, cebp-2, rga-4, fipp-1, pdi-3,
lst-4, nos-3, mlk-1, vha-8, mtm-9, nxf-1, hsp-3, cyn-7, acs-1, atg-4.1, efl-1, osm-8, mdt-6, par-6, tag-243, rbmx-2, jmjd-1.2, sti-1, rps-5, clp-10, top-2, rpl-15, gsy-1, prmn-1, rbg-3,
rpl-29, let-70, nrde-2, paqr-1, fib-1, eri-12, mcrs-1, mask-1, ifet-1, hsp-60, aps-3, asb-2, pfd-5, dmsr-6, nhl-2, klp-7, unc-112, hsr-9, par-5, metl-1, ksr-1, tmed-3, nhr-47, alh-9, cest-31,
zig-7, mlc-5, cdc-37, btbd-10, rps-14, rpl-9, ppfr-4, atp-4, nkcc-1, oga-1, malt-1, rpb-12, rpl-31, skih-2, ant-1.1, gly-8, scpl-1, acl-1, rbd-1, nyn-2, dohh-1, lin-23, ubh-4, hsp-6, nhr-155,
tub-2, natc-1, rde-4, mlt-9, cpsf-1, mup-2, cct-5, rde-2, ola-1, rps-12, mes-2, pos-1, rpt-6, gst-27, sec-61.A, asm-1, fbxa-66, xnp-1, haf-3, acs-13, ins-39, rpl-21, zmp-2, supr-1, spd-2,
cka-2, coh-3, mak-2, sec-31, kin-20, epg-7, cap-1, teg-1, rab-14, mmcm-1, smr-1, mcm-10, mrps-7, sir-2.2, gly-12, mrpl-16, pbs-2, his-3, ntl-4, cct-3, cnx-1, imb-3, rbx-1, sly-1, ran-5,
col-38, asp-3, hmg-4, cab-1, otub-2, srh-68, dog-1, enpl-1, chk-1, lin-7, catp-7, srw-10, ceh-100, eef-1G, sams-3, vbh-1, tag-340, srsx-7, pfd-1, gpap-1, grl-10, glp-4, trap-2, smo-1, epg-6,
zfp-3, icd-1, sna-2, upb-1, atfs-1, tmed-10, fem-1, timm-17B.1, atgp-1, pes-5, tkt-1, srh-104, cbd-1, rpl-35, cebp-1, rpl-37A, gyf-1, hxk-3, nhr-101, mrck-1, ccar-1, srh-170, ceh-20, tram-1, lgg-2,
cyp-31A5, dnj-22, gsr-1, cox-14, cox-6B, fbxa-48, cls-2, rpl-3, pqn-74, bra-1, snx-13, atg-3, lpr-3, rps-4, rpl-28, pigg-1, npp-13, mdl-1, dpm-3, rpn-6.1, sqt-1, spr-2, fbxa-145, nhr-23, tomm-20,
algn-6, tag-65, osgl-1, unc-50, sld-2, prp-4, mdt-22, atf-8, rps-3A, mtr-4, ran-1, gst-43, mrps-21, gtbp-1, pmp-5, nhr-142, dnj-13, vha-12, rps-15, ints-11, ost-1, kel-3, nhr-105, eat-16, sec-61.G,
tmem-107, cbp-1, hrpu-1, farl-11, cids-2, emb-27, akir-1, polh-1, imp-2, tftc-1, pinn-1, wrb-1, sgt-1, num-1, ubq-1, cyb-1, lact-9, mog-1, rpc-25, rps-15A, mdt-18, cct-2, mif-4, ego-2, let-858,
knl-3, cra-1, unc-23, snr-4, dnj-16, chp-1, flap-1, rps-24, wee-1.3, gst-31, egli-1, nlp-24, ostf-4, bmk-1, cpt-2, ccb-1, rrf-3, bli-6, rig-6, lgg-1, rpb-3, col-48, cyn-15, hpo-2, pfd-3,
spon-1, nbet-1, wwp-1, cnc-10, acbp-3, spcs-2, wapl-1, hsp-70, srw-102, rps-6, spat-2, hsp-90, nlp-15, tin-13, klp-11, dcn-1, mpdu-1, soc-2, abtm-1, rfp-1, his-72, apb-1, ahcy-1, dnc-3, ncr-1,
kbp-1, unc-120, nhx-3, ile-2, mec-2, rpl-18A, plin-1, rpl-36, kel-8, vps-32.1, rskn-2, fkb-6, clpp-1, lin-35, eif-3.B, bir-2, aip-1, chd-7, air-2, ndc-80, jun-1, set-18, ddb-1, let-99, rpl-39,
gei-14, taf-11.3, ddp-1, ncl-1, tufm-1, ilys-5, arf-6, arrd-19, maph-1.1, tofu-6, spp-4, dhs-2, clsp-1, copa-1, jmjd-4, ccz-1, vamp-8, agef-1, bath-36, rep-1, ufbp-1, inx-12, ntl-11, dnj-28, nst-1,
str-211, fkh-7, pid-5, ints-4, clp-2, oac-14, rpl-22, drp-1, adr-1, pas-3, maa-1, pqn-89, cav-2, rnh-1.3, imb-1, unc-61, rpl-38, zyg-1, dim-1, pms-2, mdt-19, nola-3, noah-1, aldo-2, simr-1,
set-4, sri-5, ubc-7, iff-2, ubxn-3, inos-1, rsr-1, taf-4, pek-1, srh-141, vps-51, cnt-1, spe-47, csr-1, hsp-110, tin-9.2, ufd-3, duo-3, lntl-1, mrg-1, ahsa-1, wts-1, cku-80, grp-1, col-17,
xbp-1, memi-1, aka-1, ets-6, atad-3, nspc-17, rpl-19, prdx-2, rps-17, mrpl-37, lin-28, plp-2, unc-69, ubc-6, prp-6, rps-18, snt-5, lin-66, rpl-12, iffb-1, rbm-26, daf-10, cdk-7, atp-3, unc-80,
syx-5, sam-4, rpn-3, aex-5, hsp-1, smu-1, try-3, chmp-7, mut-15, dnj-11, lin-46, gln-3, larp-5, exos-9, nuaf-1, nhr-61, vps-60, sptl-2, usp-39, frm-7, tag-278, act-1, icd-2, cct-8, bmy-1,
rpl-23, sbt-1, serp-1.2, btf-1, rab-5, kin-14, lron-11, tln-1, ttll-4, evl-14, anmt-3, pqn-59, rab-11.1, pqn-51, cct-7, dld-1, cct-6, hsp-43, crt-1, orc-5, str-159, somi-1, rab-39, sar-1, eel-1,
exos-4.1, manf-1, gopc-1, mai-2, clhm-1, nhr-43, pak-1, rrf-2, ima-2, col-42, npp-3, col-88, spas-1, mel-26, memi-2, dli-1, srh-182, eif-6, ints-2, abcf-2, glrx-10, suco-1, cutl-5, nac-3, nuo-1,
rps-20, mek-5, sqd-1, ugt-12, scyl-1, lrk-1, nadk-2, rps-27A, rpa-2, pfd-6, his-1, mef-2, eef-1A.1, panl-3, kars-1, rabn-5, asg-2, fau-1, grsp-1, gst-36, vps-25, rfc-4, unc-45, mev-1, gpd-2,
kbp-4, srx-93, cct-1, daf-41, ttc-7, rpl-7, oig-1, ppgn-1, tgn-38, skn-1, ntl-2.1, uba-2, phm-2, pqn-20, tag-343, srx-119, mrps-10, fipr-17, syf-2, nhr-68, lrp-1, ima-1, cdc-48.1, athp-1, alg-5,
efn-4, coq-3, mnk-1, mogs-1, lec-6, maea-1, pab-1, nog-1, pabp-2, rib-2, puf-3, Y74C10AM.1, pcaf-1, set-21, rps-10, rps-19, egl-30, mtx-1, erfa-1, rab-1, dus-2, ceh-38, iff-1, nep-26, sftb-2,
dnj-12, ppk-3, mdf-2, sars-1, mel-46, rpb-11, ekl-4, rpl-32, adh-1, cpg-1, sec-61.B, mrps-9, bus-2, kat-1, unc-94, mrpl-17, act-2, npp-25, hpo-12, sdz-35, lec-1, hsp-17, set-26, hsp-4, uba-1,
ins-27, attf-2, hsp-16.2, dnsn-1, pid-3, xbx-4, hsb-1, frg-1, vha-18, mdt-8, cgp-1, eif-3.C, alx-1, perm-1, rpl-7A, inf-1, puf-9, drag-1, eif-3.G, wve-1, cnp-3, act-3, tim-1, glb-33, fbxa-194,
zmp-3, rpl-30, acs-15, chs-1, unc-116, pals-13, apa-2, wip-1, cdr-4, alfa-1, enu-3.1, scp-1, hmg-3, fbxb-58, glit-1, cpn-4, srh-181, ubq-2, his-2, rps-23, dhhc-14, dhfr-1, cgh-1, rsp-8, pcm-1,
wht-3, mrps-17, rsp-7, reps-1, str-30, cdk-1, ech-5, set-16, col-2, rbm-42, gbas-1, nol-58, hsp-16.41, lsy-13, eef-2, spk-1, npr-23, ppm-2, rps-26, calf-1, prx-1, smg-1, lem-2, snpc-3.4, mog-4,
ubc-9, akt-2, bath-41, dnj-19, eif-3.J, madf-9, rps-8, kin-1, ain-1, har-1, arx-3, nhr-84, lea-1, ipgm-1, rpl-11.2, pigm-1, msra-1, cyn-3, cox-5A, dnj-14, trap-3, atp-1, cyp-31A3, lin-54, test-1,
fil-1, pdi-6, atx-2, mex-1, rab-18, swp-1, tdp-1, pak-2, rpl-10L, rmd-1, scc-1, ify-1, lact-4, col-103, klp-16, nurf-1, rpl-10a, pfkb-1.1, nid-1, npp-22, prp-19, zyg-8, pfd-4, ubql-1, hrpa-1,
thoc-3, fbxa-47, lin-5, rheb-1, rpl-17, zip-4, slrp-1, paa-1, calu-1, seip-1, pck-2, apy-1, unc-49, bus-19, ekl-5, col-97, pcn-1, wdr-23, dnj-9, bag-1, ska-3, ztf-7, rab-7, larp-1, nhr-17,
arrd-16, ftt-2, lin-36, col-71, smn-1, rpb-6, elpc-4, lap-2, his-39, dnpp-1, toc-1, lig-4, rme-1
